Gene group: MicroRNA MIR141/200 family
Species: Homo sapiens
Database: HGNC gene groups
Description: The miR-8 microRNA precursor (homologous to miR-141, miR-200, miR-236), is a short non-coding RNA gene involved in gene regulation. miR-8 in Drosophila melanogaster is expressed from the 3' arm of related precursor hairpins (represented here), along with miR-200, miR-236, miR-429 and human and mouse homolog miR-141. Members of this precursor family have now been predicted or experimentally confirmed in a wide range of species. The bounds of the precursors are predicted based on conservation and base pairing and are not generally known. The miR-200 family is highly conserved in bilaterian animals, with miR-8 as the sole homolog in Drosophila. This species has accordingly been used heavily in work looking to uncover the biological function of the miR-200 family. miR-8 has been observed at all developmental stages of the embryo, and is present in cultured S2 cells of D. melanogaster. Its expression has been seen to be strongly upregulated in larvae and this expression then sustained through to adulthood. References: PMID:25762624.
Identifier: HGNC group 1709
Parent terms: subgroup of MicroRNAs (MIR)

Members (5):
- MIR200B (microRNA 200b)
- MIR200C (microRNA 200c)
- MIR429 (microRNA 429)
- MIR141 (microRNA 141)
- MIR200A (microRNA 200a)
